Organism: Homo sapiens
Source: miEAA, miRTarBase mature

microRNAs (30):
hsa-miR-1290 hsa-miR-132-3p hsa-miR-16-1-3p hsa-miR-16-5p hsa-miR-190a-3p hsa-miR-218-2-3p hsa-miR-218-5p hsa-miR-222-5p hsa-miR-27a-3p hsa-miR-30a-3p hsa-miR-30a-5p hsa-miR-30b-5p hsa-miR-30c-5p hsa-miR-30d-3p hsa-miR-30d-5p hsa-miR-30e-3p hsa-miR-30e-5p hsa-miR-3147 hsa-miR-374a-5p hsa-miR-374b-5p hsa-miR-4425 hsa-miR-450b-3p hsa-miR-4781-3p hsa-miR-5011-5p hsa-miR-5089-5p
hsa-miR-6513-5p hsa-miR-6728-5p hsa-miR-769-3p hsa-miR-877-5p hsa-miR-9-5p

microRNA set: STAU1
